GOMF_ATP_HYDROLYSIS_ACTIVITY
Mus musculus, MSigDB 2026.2.Mm, GO molecular function

ATP hydrolysis activity

Exact source: GO:0016887

Members (423):
Dhx57, Ddx46, Dhx15, Kif16b, Kif19a, Atp12a, Chtf18, Atp13a5, Slfn9, Abca12, Morc3, Katnal2, Afg1l, Mcm5, Abca15, Fign, Atp13a3, Atp5po, Abca8b, Atad3a, Hyou1, Abcb7, Mcm4, Smc1b, Clpx,
Ddx56, Ercc6, Nsf, Rhot2, Kif23, Abca5, Lonp2, Smarcad1, Afg2b, Eif4a3, Hspa5, Atp6v0c, Ddx10, Rigi, Ercc3, Ddx19a, Atp2b4, Rfc5, Rhot1, Rnf213, Mcm7, Dhx40, Ddx55, Rad51, Recql5,
Ascc3, Kif13b, Abcc1, Ino80, Smarca1, Abca3, Msh2, Atp8b4, Kif21a, Cct4, Kif14, Cdc6, Ercc6l, Atp10b, Atp6v1h, Abca8a, Psmc1, Smc3, Wrn, Pms1, Atp5f1b, Atp5f1a, Ddx11, Atad1, Myo5a,
Brip1, Atp13a2, Kif5b, Vcp, Ola1, Chd5, Cct8l1, Abca13, Ddx54, Pex1, Zgrf1, Actg2, Mcm2, Nav3, Aqr, Kif3a, Ddx28, Rad54b, Ddx39a, Kif18b, Chd4, Abcc3, Abcd4, Smchd1, Atad5,
Smarca5, Slfn8, Ddx3y, Myo3a, Entpd2, Atp11a, Afg3l1, Abcc10, Ddx6, Ttf2, Cct7, Clpb, Afg2a, Smc2, Morc2b, Cct3, Ddx25, Bcs1l, Atp13a1, Kif22, Psmc2, Dhx29, Rhobtb3, Atp11b, Actg1,
Pms2, Fignl2, Abcb1a, Tor4a, Mtrex, Atp11c, Ddx24, Vps4a, Ddx50, 2310057M21Rik, Hspa2, Ddx27, Yme1l1, Tor1a, Nlrp3, Abca4, Tcp1, Dhx36, Zranb3, Recql4, Kif1b, Ddx21, Atp8b3, Macf1, Atp6v0d1,
Myo9b, Dhx58, Atp1a2, Atp5f1d, Ak6, Hspa4, Abcc6, Hspa1a, Psmc4, Atp2a3, Dhx34, Rad50, Atp6v1c1, Dhx9, Hltf, Myo19, Abcc8, Orc1, Ntpcr, G3bp1, Afg3l2, Kif15, Iqca1l, Eif4a2, Ddx20,
Hsph1, Srcap, Atp2a2, Nlrp10, Helq, Atf7ip, Setx, Hspa13, Rad54l, Atp2a1, Shoc1, Kif5a, Kif27, Acta2, Kif20b, Abca7, Kifc2, Ythdc2, Atp6v0b, Hspa1b, Trap1, Tap1, Myh3, Abca6, Chd8,
Abcc2, Carns1, Abcf1, Atp6v1f, Acta1, Abcb4, Entpd3, Atp1a1, Abcc12, Vwa8, Ddx17, Chd1l, Blm, Trip13, Dhx37, Skic2, Tap2, Atp7a, Smarca2, Kif17, Ddx31, Helb, Atad2b, Atp8b1, Atp7b,
Abcg3, Ruvbl1, Psmc3, Entpd1, Fignl1, Kifc5b, Atp6v1g1, Chd2, Tor2a, Katnal1, Cct8, Ddx51, Atp2b1, Atp4a, Atp1a3, Psmc6, Ddx59, Ddx4, Psmc5, Lonp1, Abce1, Ddx1, Atp5pb, Abcd3, Kif7,
Ddx52, Supv3l1, Spast, Atp5f1e, Smc4, Kif20a, Katna1, Mcm8, Kif9, Mcm6, Abcb8, Abcb9, Wrnip1, Kif2b, Atp5f1c, Rad54l2, Dhx33, Mlh3, Get3, Myo5b, Dhx8, Kif13a, Atp2c1, Kif2c, Nav2,
Smarca4, Hspa1l, Hsp90aa1, Ddx19b, Upf1, Kifc1, Myh7, Ddx47, Cftr, Kif3b, Abcb10, Hspa9, Chd1, Rfc2, Ighmbp2, Smc6, Abca17, Hsp90b1, Abcb6, Ddx3x, Recql, Abcc4, Morc4, Hells, Dna2,
Abcf2, Myh8, Atp2b2, Entpd8, Atp6v0e, Cct2, Abca9, Abcd1, Chd9, Atp9b, Abcb1b, Hspa4l, Tdrd12, Abcb5, D1Pas1, Pif1, Ifih1, Eif4a3l1, Atp10a, Twnk, Abcc9, Chd6, Atp6v1a, Nlrp1a, Mdn1,
Atp2c2, Kif6, Kif1c, Atp9a, Swsap1, Riok1, Hfm1, Kif28, Abca16, Myo1e, Nvl, Eif4a3l2, Hspa14, Atp8a1, Atp6v0a2, Ddx18, Atp8b5, Helz, Entpd7, Atp6v1d, Ercc2, Ddx5, Pfn2, Chd7, Atp2b3,
Mcm3, Snrnp200, Mlh1, Kif19b, Rfc1, Nlrp1b, Atp8a2, Dhx32, Hspa8, Abcf3, Cct6b, Kif12, Tor1b, Alpl, Ddx49, Abcc5, Xrcc6, Rfc4, Abca14, Kif5c, Xrcc5, Chd3, Dhx30, Rtel1, Pex6,
Vps4b, Cct6a, Polq, Ddx42, Kif3c, Hsp90ab1, Dqx1, Kif2a, Smc1a, Atp13a4, Fbh1, Kif18a, Atp8b2, Ddx39b, Actb, Kif21b, Ide, Tor3a, Fancm, Abcb11, Eif4a1, Iqca1, Abcd2, Btaf1, Actc1,
Smarcal1, Kif1a, Spg7, Morc2a, Tdrd9, Ruvbl2, Abca1, Atp1a4, Abcg8, Smpdl3a, Atad2, Cct5, Abcg2, Atp5pf, Abcg4, Mov10, Helz2, Abca2, Abcg5, Atrx, Ddx41, Abcg1, Mcm9
